Organism: Nakaseomyces glabratus CBS 138
Source: Gene Ontology annotations
Aspect: biological process
Evidence codes: IMP mutant phenotype

Genes annotated directly (2):
- GCN4 (amino acid starvation-responsive transcription factor GCN4): acts upstream of or within, IMP PMID:40677213
- GCN2 (serine/threonine-protein kinase GCN2): acts upstream of or within, IMP PMID:40677213

GO term: cellular response to amino acid starvation
Any process that results in a change in state or activity of a cell (in terms of movement, secretion, enzyme production, gene expression, etc.) as a result of deprivation of amino acids.
Identifier: GO:0034198
Parent terms: is a cellular response to starvation; is a response to amino acid starvation
